response to hypoxia
Bos taurus, Gene Ontology annotations

Any process that results in a change in state or activity of a cell or an organism (in terms of movement, secretion, enzyme production, gene expression, etc.) as a result of a stimulus indicating lowered oxygen tension. Hypoxia, defined as a decline in O2 levels below normoxic levels of 20.8 - 20.95%, results in metabolic adaptation at both the cellular and organismal level.

Identifier: GO:0001666
Synonyms: response to hypoxic stress; response to lowered oxygen tension
Parent terms: is a response to stress; is a response to decreased oxygen levels
Child terms with annotated genes: cellular response to hypoxia (46)
Aspect: biological process
Evidence codes: IBA biological aspect of ancestor; IEA electronic annotation; ISA sequence alignment; ISS sequence or structural similarity

Genes annotated directly (3):
- KCNMA1 (potassium calcium-activated channel subfamily M alpha 1): involved in, ISA PMID:8973172
- DDIT4 (DNA damage inducible transcript 4): involved in, ISS; IBA; IEA
- LOXL2 (lysyl oxidase like 2): involved in, IEA; ISS

Genes annotated directly: involved in, IEA (28):
AJUBA, LONP1, CLDN3, USF1, A0AAA9S9T4, SMAD3, ASCL2, RYR1, CXCR4, TM9SF4, EGLN1, NOS1, ITPR2, UCP2, RYR2, CHRNB2, PML, MYOCD, ARNT2, SRF, EP300, ARNT, ADA, COXFA4L2, ADAM17,
CHRNA4, CIAO3, TH

Genes annotated directly: involved in, ISS (8):
HIF1A, ALAS2, CHRNA7, PIN1, EGR1, ANG, FUNDC1, ALKBH5

Genes annotated directly: involved in, IBA (5):
- MMP2 (matrix metallopeptidase 2)
- VEGFA (vascular endothelial growth factor A)
- PGF (placental growth factor)
- NGB (neuroglobin)
- VEGFB (vascular endothelial growth factor B)

Genes annotated directly: involved in, ISS; IEA (4):
- CITED2 (Cbp/p300 interacting transactivator with Glu/Asp rich carboxy-terminal domain 2)
- MT3 (metallothionein 3)
- HSP90B1 (heat shock protein 90 beta family member 1)
- LIMD1 (LIM domain containing 1)

Further genes annotated to more specific terms (39):
A0AAF6YHR7, A0AAF6ZDH4, ADO, AK4, ANGPT4, AQP1, ATF2, BBC3, CPEB2, FABP1, FAM162A, GATA6, HIF3A, HP1BP3, MAPK1, MDM2, MGARP, MTOR, MYC, NDRG1, NFE2L2, NKX3-1, NOP53, NOTCH1, OPRD1,
P4HB, PDK1, PGK1, PMAIP1, PTGIS, PTGS2, SIRT1, SIRT2, SLC8A3, TERT, TGFB1, TIGAR, TWIST1, UBQLN1
